regulation of ubiquinone biosynthetic process
Bos taurus, Gene Ontology annotations

Any process that modulates the frequency, rate or extent of ubiquinone biosynthesis. Ubiquinone biosynthesis consists of the chemical reactions and pathways resulting in the formation of ubiquinone, a lipid-soluble electron-transporting coenzyme.

Identifier: GO:0010795
Parent terms: is a regulation of ketone biosynthetic process
Regulates: regulates ubiquinone biosynthetic process
Child terms with annotated genes: positive regulation of ubiquinone biosynthetic process (1)
Aspect: biological process
Evidence codes: IBA biological aspect of ancestor; IEA electronic annotation

Genes annotated directly (2):
- ADCK2 (aarF domain containing kinase 2): involved in, IEA
- PPTC7 (protein phosphatase targeting COQ7): involved in, IBA
